Organism: Homo sapiens
Source: Harmonizome dataset DisGeNET Gene-Disease Associations
Set type: disease
Association: gene-disease associations curated from genetic association studies
Measurement: genetic association by data aggregation from genome-wide association and other genetic association studies

Genes (9):
ASXL1, ETV6, IL3, IL3RA, MYC, NCAM1, PBRM1, TET2, ZRSR2

Set: Blastic Plasmacytoid Dendritic Cell Neoplasm (Bpdcn)
Link: https://www.disgenet.org/browser/0/1/0/C4509017
